ZSWIM8 (Homo sapiens): relations recorded in curated interaction databases

ZSWIM8 interacts with AGO2 (BioGRID) [PMID 29395067, 33184234]; AGO4 (BioGRID) [PMID 33961781]; APEX1 (BioGRID) [PMID 28986522]; ASB3 (IntAct/BioGRID) [PMID 28514442, 33961781]; ATN1 (IntAct/BioGRID/HPRD) [PMID 16713569]; ATXN1 (IntAct/BioGRID/HPRD) [PMID 16713569]; ATXN1L (BioGRID) [PMID 16713569]; AURKA (BioGRID) [PMID 23443559]; AURKB (IntAct/BioGRID) [PMID 32707033]; B4GALT2 (BioGRID) [PMID 33961781]; C2CD4B (BioGRID) [PMID 33961781]; C9orf163 (BioGRID) [PMID 33961781]; CEP128 (IntAct/BioGRID) [PMID 26638075]; CLASRP (BioGRID) [PMID 33961781]; CSNK1D (IntAct/BioGRID) [PMID 32707033]; CSNK1E (IntAct/BioGRID) [PMID 23455922, 32707033]; CSNK1G2 (IntAct/BioGRID) [PMID 32707033]; CTDSP1 (IntAct/BioGRID) [PMID 21653829]; CUL3 (IntAct/BioGRID) [PMID 21145461, 33184234, 34591642, 35563538]; D2HGDH (BioGRID) [PMID 33961781]; DAZL (BioGRID) [PMID 29395067]; DCLRE1C (IntAct/BioGRID) [PMID 26186194, 28514442]; DUSP16 (BioGRID) [PMID 33961781]; DYRK2 (IntAct/BioGRID) [PMID 32707033]; EEF1AKMT3 (BioGRID) [PMID 33961781].
ZSWIM8 interacts with EGLN3 (BioGRID) [PMID 26972000]; ELOB (BioGRID) [PMID 31253590, 33184234]; ELOC (BioGRID) [PMID 33184234]; FGF11 (BioGRID) [PMID 33961781]; FGF14 (BioGRID) [PMID 33961781]; GATA4 (BioGRID) [PMID 35182466]; JPH4 (IntAct/BioGRID) [PMID 28514442, 33961781]; MAST1 (IntAct/BioGRID) [PMID 32707033]; MRPL4 (IntAct/BioGRID) [PMID 26186194, 28514442, 33961781]; NOS2 (BioGRID) [PMID 23438482]; NTRK1 (BioGRID) [PMID 25921289]; NUAK1 (IntAct/BioGRID) [PMID 32707033]; OLFM2 (IntAct/BioGRID) [PMID 28514442, 33961781]; PLBD1 (BioGRID) [PMID 33961781]; PLD1 (BioGRID) [PMID 35007762]; PLEKHG7 (BioGRID) [PMID 33961781]; PLK1 (BioGRID) [PMID 25659891]; PRG2 (IntAct/BioGRID) [PMID 26186194, 28514442, 33961781]; PRMT2 (IntAct) [PMID 35914814]; PSG11 (BioGRID) [PMID 33961781]; R3HDM2 (BioGRID) [PMID 29395067]; RECQL4 (BioGRID) [PMID 29229926]; RPL15 (BioGRID) [PMID 33961781]; SIRT7 (BioGRID) [PMID 22586326]; SMG7 (BioGRID) [PMID 29395067].
ZSWIM8 interacts with SOCS1 (BioGRID) [PMID 33961781]; SP110 (BioGRID) [PMID 31753913]; SPG11 (IntAct); STING1 (IntAct) [PMID 29251827]; SULT1C4 (BioGRID) [PMID 33961781]; SURF6 (IntAct/BioGRID) [PMID 30021884]; TRIM67 (BioGRID) [PMID 36215168]; TSPYL6 (BioGRID) [PMID 33961781]; TULP2 (IntAct/BioGRID) [PMID 28514442, 33961781]; UBXN6 (BioGRID) [PMID 33961781]; XPO1 (BioGRID) [PMID 26673895]; ZUP1 (BioGRID) [PMID 29576527].